# metanephric mesenchymal cell differentiation

Organism: Bos taurus
Source: Gene Ontology annotations
Aspect: biological process
Evidence codes: IEA electronic annotation; ISS sequence or structural similarity

The process in which relatively unspecialized cells acquire specialized structural and/or functional features that characterize the mesenchymal cells of the metanephros as it progresses from its formation to the mature state.

Genes annotated directly (2):
- TCF21 (transcription factor 21): involved in, ISS; IEA
- OSR1 (odd-skipped related transcription factor 1): involved in, ISS; IEA

Identifier: GO:0072162
Parent terms: is a mesenchymal cell differentiation involved in kidney development; part of metanephric mesenchyme development
